Pseudomonas taetrolens: curated Gene Ontology annotations
Source: UniProt-GOA
Evidence codes: EXP inferred from experiment; IDA direct assay

alanine racemase activity (molecular function, GO:0008784)
- argR (Broad specificity amino-acid racemase): enables, EXP PMID:19300994; enables, EXP PMID:20564572

amino-acid racemase activity (molecular function, GO:0047661)
- argR: enables, EXP PMID:19300994; enables, EXP PMID:20564572

arginine racemase activity (molecular function, GO:0047679)
- argR: enables, EXP PMID:19300994; enables, EXP PMID:20564572

glutamine synthetase activity (molecular function, GO:0004356)
- glnA (Glutamine synthetase): enables, IDA PMID:15388964; enables, EXP PMID:16495669

lysine racemase activity (molecular function, GO:0018113)
- argR: enables, EXP PMID:20564572; enables, EXP PMID:19300994

methionine racemase activity (molecular function, GO:0018111)
- argR: enables, EXP PMID:19300994

ornithine racemase activity (molecular function, GO:0050157)
- argR: enables, EXP PMID:19300994; enables, EXP PMID:20564572

periplasmic space (cellular component, GO:0042597)
- argR: located in, EXP PMID:19300994
